# GOMF_CORTICOTROPIN_RECEPTOR_ACTIVITY

Organism: Mus musculus
Source: MSigDB 2026.2.Mm, GO molecular function

corticotropin receptor activity

Members (5):
Mc2r, Mc1r, Mc5r, Mc3r, Mc4r

Exact source: GO:0004978
